Organism: Mus musculus
Source: MSigDB 2026.2.Mm, GO cellular component

Members (9):
- Tas1r2 (taste receptor, type 1, member 2)
- Ramp3 (receptor (calcitonin) activity modifying protein 3)
- Gabbr2 (gamma-aminobutyric acid type B receptor subunit 2)
- Tas1r3 (taste receptor, type 1, member 3)
- Calcrl (calcitonin receptor-like)
- Gabbr1 (gamma-aminobutyric acid type B receptor subunit 1)
- Grm1 (glutamate receptor, metabotropic 1)
- Ramp2 (receptor (calcitonin) activity modifying protein 2)
- Gpr156 (G protein-coupled receptor 156)

Set: GOCC_G_PROTEIN_COUPLED_RECEPTOR_DIMERIC_COMPLEX
G protein-coupled receptor dimeric complex
Exact source: GO:0038037
